Relations of Homo sapiens ARAF in curated interaction databases, through Pathway Commons

ARAF interacts with AARSD1 (IntAct) [PMID 25036637]; ACTA2 (IntAct/BioGRID) [PMID 25852190]; ACTB (BioGRID) [PMID 29777862]; AGTRAP (IntAct/BioGRID) [PMID 25416956]; AHSG (BioGRID) [PMID 29777862]; AIFM1 (IntAct/BioGRID) [PMID 25852190, 29777862]; AIP (IntAct/BioGRID) [PMID 32707033]; AKAP8 (BioGRID) [PMID 29777862]; AKT1 (BioGRID) [PMID 28205554]; ALYREF (BioGRID) [PMID 29777862]; AMBRA1 (BioGRID) [PMID 34017080]; AMY1A (IntAct/BioGRID) [PMID 32707033]; AMY1B (IntAct/BioGRID) [PMID 32707033]; AMY1C (IntAct/BioGRID) [PMID 32707033]; ANKRD55 (BioGRID) [PMID 31620119]; ANXA1 (IntAct/BioGRID) [PMID 31980649]; APOD (BioGRID) [PMID 33961781]; ARF5 (BioGRID) [PMID 36736316]; ARMC5 (BioGRID) [PMID 35687106]; ASS1 (BIND/IntAct/BioGRID/HPRD) [PMID 12620389]; ATF1 (BioGRID) [PMID 29777862]; ATG16L1 (BioGRID) [PMID 30196744]; ATP5F1B (IntAct/BioGRID) [PMID 25852190, 29777862]; ATP5MK (IntAct/BioGRID) [PMID 25852190]; BAD (BioGRID) [PMID 19667065].
ARAF interacts with BAG2 (IntAct/BioGRID) [PMID 25852190, 29777862, 31980649]; BCLAF1 (IntAct/BioGRID) [PMID 32707033]; BECN1 (BioGRID) [PMID 28205554]; BRAF (IntAct/DIP/BioGRID) [PMID 17979178, 20130576, 25241761, 28205554, 28514442, 31980649 and 2 more]; BRD1 (BioGRID) [PMID 31753913]; C1orf35 (BioGRID) [PMID 29777862]; CAD (BioGRID) [PMID 29777862]; CALML5 (IntAct/BioGRID) [PMID 31980649]; CALU (IntAct/BioGRID) [PMID 25852190, 29777862]; CAMK1 (IntAct/BioGRID) [PMID 32707033]; CBY1 (IntAct/BioGRID) [PMID 27173435]; CCDC22 (IntAct/BioGRID) [PMID 26496610]; CCND2 (BioGRID) [PMID 28205554]; CCNF (BioGRID) [PMID 36114006]; CCT2 (IntAct/BioGRID) [PMID 31980649]; CCT3 (IntAct/BioGRID) [PMID 31980649]; CCT4 (IntAct/BioGRID) [PMID 31980649]; CCT6A (IntAct/BioGRID) [PMID 31980649]; CCT7 (IntAct/BioGRID) [PMID 31980649]; CCT8 (IntAct/BioGRID) [PMID 31980649]; CDC37 (IntAct/BioGRID) [PMID 24189400, 25036637, 29777862, 31980649, 32707033, 33961781 and 1 more]; CDK1 (BioGRID) [PMID 29777862]; CDK4 (BioGRID) [PMID 28205554]; CDK6 (BioGRID) [PMID 28205554]; CDK9 (BioGRID) [PMID 27684187].
ARAF interacts with CDKN2B (BioGRID) [PMID 28205554]; CFTR (IntAct) [PMID 36012204]; CHCHD4 (BioGRID) [PMID 29777862]; CHD6 (IntAct/BioGRID) [PMID 20936779]; CIRBP (IntAct/BioGRID) [PMID 32707033]; CLEC11A (BioGRID) [PMID 33961781]; CLEC16A (BioGRID) [PMID 36538041]; CLU (BioGRID) [PMID 33961781]; COPA (BioGRID) [PMID 29777862]; COPS3 (BIND/IntAct/BioGRID/HPRD) [PMID 12620389]; CPS1 (BIND/IntAct/BioGRID/HPRD) [PMID 12620389]; CRBN (BioGRID) [PMID 32778845]; CSNK2B (IntAct/BioGRID/HPRD) [PMID 9042965, 10094392]; CTDP1 (IntAct/BioGRID) [PMID 31240132]; CTNNA1 (IntAct/BioGRID) [PMID 25852190]; CUL3 (BioGRID) [PMID 35563538]; DCD (BioGRID) [PMID 29777862]; DDX17 (BioGRID) [PMID 29777862]; DDX5 (IntAct/BioGRID) [PMID 25852190, 29777862]; DHX9 (BioGRID) [PMID 29777862]; DIDO1 (IntAct/BioGRID) [PMID 21988832]; DMKN (IntAct/BioGRID) [PMID 32707033]; DNAJA1 (IntAct/BioGRID) [PMID 25852190, 29777862]; DNAJA2 (IntAct/BioGRID) [PMID 25852190, 29777862]; DNAJB6 (BioGRID) [PMID 29777862].
ARAF interacts with DPM1 (IntAct/BioGRID) [PMID 25852190, 29777862]; DSG1 (IntAct/BioGRID) [PMID 31980649]; DSP (IntAct/BioGRID) [PMID 29777862, 31980649]; DUSP7 (BioGRID) [PMID 28675297]; DVL2 (BioGRID) [PMID 36398662]; DYNC1I2 (BioGRID) [PMID 28718761]; DYNLL1 (BioGRID) [PMID 29777862]; E2F6 (IntAct/BioGRID) [PMID 21988832]; EEF1A1 (BioGRID) [PMID 29777862]; EEF1AKMT3 (BioGRID) [PMID 33961781]; EEF1E1 (BioGRID) [PMID 29777862]; EEF1G (BioGRID) [PMID 29777862]; EEF2 (IntAct/BioGRID) [PMID 25852190]; EFEMP1 (BIND/IntAct/BioGRID/HPRD) [PMID 12620389]; EGLN3 (BioGRID) [PMID 26972000]; ELAVL1 (BioGRID) [PMID 29777862]; ELOB (BioGRID) [PMID 29777862]; ELOC (BioGRID) [PMID 29777862]; EMD (IntAct/BioGRID) [PMID 25852190, 29777862]; ENG (IntAct/BioGRID) [PMID 31540324]; ENO1 (BioGRID) [PMID 29777862]; EPHA2 (BioGRID) [PMID 28205554]; EPRS1 (BioGRID) [PMID 29777862]; ESR1 (IntAct/BioGRID) [PMID 31527615]; EWSR1 (BioGRID) [PMID 29777862].
ARAF interacts with FAF2 (BioGRID) [PMID 26389662, 29777862]; FANCI (BioGRID) [PMID 34017080]; FBL (BioGRID) [PMID 29777862]; FBXO6 (BioGRID) [PMID 22268729]; FECH (BioGRID) [PMID 29777862]; FGFR4 (BioGRID) [PMID 28205554]; FKBP4 (BioGRID) [PMID 29777862]; FKBP5 (IntAct/BioGRID) [PMID 25036637, 25852190, 29777862, 32707033]; FKBP8 (BioGRID) [PMID 29777862]; FSCN1 (BioGRID) [PMID 31298480]; FUS (BioGRID) [PMID 29777862]; GEMIN4 (BioGRID) [PMID 29777862]; GEMIN6 (BioGRID) [PMID 29777862]; GLIS2 (BioGRID) [PMID 28205554]; GLUD1 (BioGRID) [PMID 29777862]; GNA12 (BioGRID) [PMID 24114843]; GNAS (BioGRID) [PMID 29777862]; H1-2 (BioGRID) [PMID 29777862]; H2AC12 (BioGRID) [PMID 29777862]; H2BC12 (BioGRID) [PMID 29777862]; H4C1 (BioGRID) [PMID 29777862]; H4C11 (BioGRID) [PMID 29777862]; H4C12 (BioGRID) [PMID 29777862]; H4C13 (BioGRID) [PMID 29777862]; H4C14 (BioGRID) [PMID 29777862].
ARAF interacts with H4C15 (BioGRID) [PMID 29777862]; H4C16 (BioGRID) [PMID 29777862]; H4C2 (BioGRID) [PMID 29777862]; H4C3 (BioGRID) [PMID 29777862]; H4C4 (BioGRID) [PMID 29777862]; H4C5 (BioGRID) [PMID 29777862]; H4C6 (BioGRID) [PMID 29777862]; H4C8 (BioGRID) [PMID 29777862]; H4C9 (BioGRID) [PMID 29777862]; HACD3 (BioGRID) [PMID 29777862]; HAX1 (BioGRID) [PMID 29777862, 32877691]; HDAC1 (BioGRID) [PMID 34709266]; HDGF (IntAct/BioGRID) [PMID 32707033]; HEATR1 (BioGRID) [PMID 34017080]; HECTD1 (BioGRID) [PMID 34017080]; HERC2 (BioGRID) [PMID 25476789]; HIPK4 (IntAct/BioGRID) [PMID 23602568]; HMGN1 (IntAct/BioGRID) [PMID 32707033]; HMGN2 (BioGRID) [PMID 29777862]; HNRNPA0 (BioGRID) [PMID 29777862]; HNRNPA1 (BioGRID) [PMID 29777862]; HNRNPD (BioGRID) [PMID 29777862]; HNRNPF (BioGRID) [PMID 29777862]; HNRNPH3 (BioGRID) [PMID 29777862]; HNRNPU (BioGRID) [PMID 29777862].
ARAF interacts with HOXB8 (BIND) [PMID 12620389]; HRAS (BIND/IntAct/DIP/BioGRID/HPRD) [PMID 12620389, 24441586, 28205554, 34591612, 34591642]; HRNR (BioGRID) [PMID 29777862]; HSP90AA1 (IntAct/BioGRID) [PMID 22939624, 25036637, 29777862, 31980649, 32707033]; HSP90AB1 (IntAct/BioGRID) [PMID 22939624, 25036637, 29777862, 31980649, 32707033]; HSP90AB3P (IntAct/BioGRID) [PMID 31980649]; HSP90B1 (IntAct/BioGRID) [PMID 25852190, 29777862]; HSPA1A (BioGRID) [PMID 31980649]; HSPA1B (BioGRID) [PMID 31980649]; HSPA5 (BioGRID) [PMID 29777862]; HSPA6 (BioGRID) [PMID 29777862]; HSPA7 (BioGRID) [PMID 31980649]; HSPA8 (IntAct/BioGRID) [PMID 29777862, 31980649]; HSPA9 (BioGRID) [PMID 29777862]; HSPB1 (IntAct/BioGRID) [PMID 25852190]; HSPD1 (BioGRID) [PMID 29777862]; HTATSF1 (BioGRID) [PMID 29777862]; IGF2BP1 (BioGRID) [PMID 29777862]; IGF2BP2 (BioGRID) [PMID 29777862]; ILF2 (BioGRID) [PMID 29777862]; ILF3 (BioGRID) [PMID 29777862]; IPO7 (BioGRID) [PMID 29777862]; IPO8 (BioGRID) [PMID 29777862]; IPO9 (BioGRID) [PMID 29777862]; IRAK1 (BioGRID) [PMID 29777862].
ARAF interacts with IRAK2 (IntAct/BioGRID) [PMID 21903422]; IRF7 (IntAct/BioGRID) [PMID 21903422]; IRS4 (BioGRID) [PMID 29777862]; ITCH (BioGRID) [PMID 31015455]; JAK3 (IntAct/BioGRID) [PMID 26496610]; JUP (IntAct/BioGRID) [PMID 29777862, 31980649]; KBTBD4 (BioGRID) [PMID 35379950]; KDM1A (BioGRID) [PMID 34709266]; KDSR (BioGRID) [PMID 35271311]; KIAA1549 (BioGRID) [PMID 17979178, 25241761, 28205554, 28514442, 31980649, 33961781 and 1 more]; KIFBP (IntAct/BioGRID) [PMID 25852190, 29777862]; KLHL12 (IntAct/BioGRID/HPRD) [PMID 16189514]; KLHL14 (BioGRID) [PMID 33961781]; KPNB1 (BioGRID) [PMID 29777862]; KRAS (IntAct/BioGRID) [PMID 25416956, 25852190, 28205554, 30194290, 34079125]; KRT1 (BioGRID) [PMID 29777862]; KRT10 (BioGRID) [PMID 29777862]; KRT16 (BioGRID) [PMID 29777862]; KRT2 (BioGRID) [PMID 29777862]; KRT5 (BioGRID) [PMID 29777862]; KRT9 (BioGRID) [PMID 29777862]; LAMTOR1 (BioGRID) [PMID 34079125]; LARS1 (BioGRID) [PMID 29777862]; LATS2 (BioGRID) [PMID 28205554]; LGALS3BP (BioGRID) [PMID 29777862].
ARAF interacts with LPCAT1 (BioGRID) [PMID 34017080]; LRRC59 (IntAct/BioGRID) [PMID 25852190]; MAD2L1 (BioGRID) [PMID 29777862]; MAIP1 (BioGRID) [PMID 29777862]; MAP1A (BioGRID) [PMID 33961781]; MAP2K1 (BIND/IntAct/BioGRID/HPRD) [PMID 8157000, 8621729, 17979178, 24114843, 24746704, 26496610 and 3 more]; MAP2K2 (BIND/IntAct/BioGRID/HPRD) [PMID 11909642, 21988832, 24746704, 25852190, 31980649, 32296183 and 2 more]; MAP2K3 (BioGRID) [PMID 28205554]; MAP2K5 (BioGRID) [PMID 28205554]; MARS1 (BioGRID) [PMID 29777862]; MCM7 (BioGRID) [PMID 34017080]; MLF1 (IntAct) [PMID 25036637]; MLH1 (IntAct/BioGRID) [PMID 20706999]; MMS19 (BioGRID) [PMID 29777862]; MRM3 (BioGRID) [PMID 29777862]; MTNR1B (IntAct/BioGRID) [PMID 31980649]; MYC (BioGRID) [PMID 28205554]; MYO18A (IntAct/BioGRID) [PMID 20936779]; NANOG (BioGRID) [PMID 30595535]; NCL (BioGRID) [PMID 29777862]; NDUFS3 (BioGRID) [PMID 29777862]; NEK1 (BioGRID) [PMID 29777862]; NELFCD (BIND/IntAct/BioGRID/HPRD) [PMID 11952167, 12620389, 21988832]; NF2 (BioGRID) [PMID 28205554]; NME1 (BioGRID) [PMID 29777862].
ARAF interacts with NME2 (BioGRID) [PMID 29777862]; NOMO1 (BioGRID) [PMID 36736316]; NOMO2 (BioGRID) [PMID 36736316]; NOMO3 (BioGRID) [PMID 36736316]; NONO (BioGRID) [PMID 34017080]; NPM1 (BioGRID) [PMID 29777862]; NRAS (IntAct/BioGRID) [PMID 29777862, 30194290, 32296183, 34591642]; NTPCR (BioGRID) [PMID 29777862]; NUDCD1 (IntAct) [PMID 25036637]; NUDT14 (BIND/IntAct/HPRD) [PMID 12620389]; OPALIN (BioGRID) [PMID 33961781]; P3H1 (BioGRID) [PMID 29777862, 33961781]; P4HA2 (IntAct/BioGRID) [PMID 28514442]; P4HB (BioGRID) [PMID 25852190]; PABPC1 (BioGRID) [PMID 29777862]; PABPC4 (BioGRID) [PMID 29777862]; PARP1 (BioGRID) [PMID 29777862]; PBK (BIND/IntAct/BioGRID/HPRD) [PMID 12620389]; PDGFRB (HPRD) [PMID 15763428]; PDLIM5 (BioGRID) [PMID 29777862]; PDYN (BIND) [PMID 12620389]; PFKP (BioGRID) [PMID 29777862]; PGRMC1 (BioGRID) [PMID 31067491]; PHF21A (BioGRID) [PMID 34709266]; PHGDH (BioGRID) [PMID 29777862].
ARAF interacts with PIK3CA (BioGRID) [PMID 28205554]; PIK3R1 (IntAct/BioGRID/HPRD) [PMID 10967104, 11812000]; PINK1 (BioGRID) [PMID 31300519]; PKM (BIND/IntAct/BioGRID/HPRD) [PMID 12620389, 25241761]; PKP1 (IntAct/BioGRID) [PMID 31980649]; PLEKHA4 (BioGRID) [PMID 31091453]; PPP2R1A (BioGRID) [PMID 29777862]; PPP6C (IntAct/BioGRID) [PMID 25852190]; PRDX1 (BioGRID) [PMID 29777862]; PRKAR1A (IntAct/BioGRID) [PMID 31980649]; PRKDC (BioGRID) [PMID 29777862, 34017080]; PRKN (BioGRID) [PMID 35509820]; PRPF6 (BIND/IntAct/BioGRID/HPRD) [PMID 10848612, 12620389]; PSMC2 (BioGRID) [PMID 29777862]; PSMD3 (BioGRID) [PMID 29777862]; PSMD6 (BioGRID) [PMID 29777862]; PTGES3 (BioGRID) [PMID 29777862]; PTGES3L-AARSD1 (IntAct) [PMID 25036637]; QPCT (BioGRID) [PMID 29777862]; RAB11A (BioGRID) [PMID 34079125]; RAB3IP (IntAct/BioGRID) [PMID 27173435]; RABGGTB (BIND/IntAct/BioGRID/HPRD) [PMID 12620389]; RACK1 (BioGRID) [PMID 29777862]; RAD51D (IntAct/BioGRID) [PMID 34591612]; RAF1 (IntAct/DIP/BioGRID) [PMID 20130576, 31980649, 34017080, 35271311].
ARAF interacts with RAN (BioGRID) [PMID 29777862]; RARA (BioGRID) [PMID 29777862]; RASSF1 (BioGRID) [PMID 28205554]; RBBP7 (BioGRID) [PMID 29777862]; RBM14 (BioGRID) [PMID 29777862]; RBM25 (BioGRID) [PMID 29777862]; RCN1 (IntAct/BioGRID) [PMID 25852190, 29777862]; RCN2 (IntAct/BioGRID) [PMID 25852190, 29777862]; RCOR1 (BioGRID) [PMID 34709266]; RGS12 (HPRD) [PMID 17380122]; RIPK4 (IntAct/BioGRID) [PMID 26972000]; RNF2 (BioGRID) [PMID 24457600]; RPL10 (BioGRID) [PMID 29777862]; RPL10A (BioGRID) [PMID 29777862]; RPL11 (BioGRID) [PMID 29777862]; RPL12 (BioGRID) [PMID 29777862]; RPL13 (BioGRID) [PMID 29777862]; RPL17 (BioGRID) [PMID 29777862]; RPL21 (BioGRID) [PMID 29777862]; RPL22 (BioGRID) [PMID 29777862]; RPL23 (BioGRID) [PMID 29777862]; RPL23A (BioGRID) [PMID 29777862]; RPL24 (BioGRID) [PMID 29777862]; RPL28 (BioGRID) [PMID 29777862]; RPL29 (BioGRID) [PMID 29777862].
ARAF interacts with RPL34 (BioGRID) [PMID 29777862]; RPL37 (IntAct/BioGRID) [PMID 25852190]; RPL39 (BioGRID) [PMID 25852190]; RPL39P5 (IntAct) [PMID 25852190]; RPL5 (BioGRID) [PMID 29777862]; RPL6 (BioGRID) [PMID 29777862]; RPL7 (BioGRID) [PMID 29777862]; RPLP0 (BioGRID) [PMID 29777862]; RPN2 (BioGRID) [PMID 29777862]; RPS11 (BioGRID) [PMID 29777862]; RPS13 (BioGRID) [PMID 29777862]; RPS14 (BioGRID) [PMID 29777862]; RPS15A (BioGRID) [PMID 29777862]; RPS18 (BioGRID) [PMID 29777862]; RPS19 (BioGRID) [PMID 29777862]; RPS25 (BioGRID) [PMID 29777862]; RPS27A (IntAct/BioGRID) [PMID 29777862, 31980649]; RPS27L (BioGRID) [PMID 29777862]; RPS3A (BioGRID) [PMID 29777862]; RPS4X (BioGRID) [PMID 29777862]; RPS6 (BioGRID) [PMID 29777862]; RPS6KA1 (BioGRID) [PMID 31678930]; RPS7 (BioGRID) [PMID 29777862]; RPS8 (BioGRID) [PMID 29777862]; RPS9 (BioGRID) [PMID 29777862].
ARAF interacts with RRAS (BioGRID/HPRD) [PMID 10848612, 12620389]; RRAS2 (BIND/IntAct/BioGRID/HPRD) [PMID 12620389]; RUVBL1 (BioGRID) [PMID 29777862]; SDF4 (IntAct/BioGRID) [PMID 25852190]; SETD2 (BioGRID) [PMID 33961781]; SF3A2 (BioGRID) [PMID 29777862]; SFN (IntAct/BioGRID) [PMID 15778465, 25852190, 28205554, 31980649, 36931259]; SLC25A1 (IntAct/BioGRID) [PMID 25852190]; SLC25A13 (IntAct/BioGRID) [PMID 25852190]; SLC25A22 (IntAct/BioGRID) [PMID 25852190]; SLC25A5 (BioGRID) [PMID 29777862]; SLC25A6 (BioGRID) [PMID 29777862]; SOCS3 (BIND) [PMID 12620389]; SOCS6 (BioGRID) [PMID 28883622]; SPRTN (BioGRID) [PMID 33567341]; SSR1 (BioGRID) [PMID 29777862]; STK11 (BioGRID) [PMID 28205554]; STK36 (BioGRID) [PMID 33961781]; STUB1 (IntAct/BioGRID) [PMID 25852190]; TAF15 (BioGRID) [PMID 29777862]; TBCB (IntAct/BioGRID) [PMID 32707033]; TCOF1 (IntAct/BioGRID) [PMID 30021884]; TCP1 (IntAct/BioGRID) [PMID 25852190, 31980649]; TECR (IntAct/BioGRID) [PMID 25852190]; TEKT4P2 (BioGRID) [PMID 21988832].
ARAF interacts with TES (BioGRID) [PMID 29777862]; TESK1 (IntAct/BioGRID) [PMID 21988832]; TGM3 (IntAct/BioGRID) [PMID 31980649]; THRAP3 (IntAct/BioGRID) [PMID 32707033]; TIMM44 (BIND/IntAct/BioGRID/HPRD) [PMID 10848612, 12620389]; TIMM50 (BIND/IntAct/BioGRID) [PMID 12620389, 25852190, 29777862]; TIPARP (BioGRID) [PMID 35439318]; TIRAP (IntAct/BioGRID) [PMID 21903422]; TOP1 (BioGRID) [PMID 29777862]; TP53 (BioGRID) [PMID 28205554]; TRAFD1 (BioGRID) [PMID 29777862]; TRIM21 (BioGRID) [PMID 29777862]; TRIM28 (IntAct/BioGRID) [PMID 25852190, 29777862]; TRIM32 (BioGRID) [PMID 34017080]; TRIM66 (BioGRID) [PMID 31753913]; TRIM67 (BioGRID) [PMID 36215168]; TRIP6 (BioGRID) [PMID 29777862]; TSC1 (BioGRID) [PMID 28205554]; TUBA1A (IntAct/BioGRID) [PMID 29568061]; TUBA4A (IntAct/BioGRID) [PMID 25852190]; TUBB (BioGRID) [PMID 29777862]; TUBB4B (BioGRID) [PMID 29777862]; TUBB6 (IntAct/BioGRID) [PMID 25852190, 29777862]; TUFM (BioGRID) [PMID 29777862]; U2AF1 (BioGRID) [PMID 29777862].
ARAF interacts with UBA52 (IntAct/BioGRID) [PMID 29777862, 31980649]; UBB (IntAct/BioGRID) [PMID 29777862, 31980649]; UBC (IntAct/BioGRID) [PMID 29777862, 31980649]; UBXN6 (BioGRID) [PMID 26389662]; WNK1 (IntAct/BioGRID) [PMID 21988832]; XPO1 (BioGRID) [PMID 26673895, 29777862]; XPOT (BioGRID) [PMID 29777862]; XRCC5 (BioGRID) [PMID 29777862]; YBX1 (BioGRID) [PMID 29777862]; YBX3 (IntAct/BioGRID) [PMID 25852190, 29777862]; YWHAB (IntAct/BioGRID) [PMID 24255178, 25852190, 29777862, 31980649, 32707033, 35271311 and 1 more]; YWHAE (IntAct/BioGRID) [PMID 17979178, 19608861, 20936779, 25852190, 29777862, 32707033 and 2 more]; YWHAG (IntAct/BioGRID/HPRD) [PMID 15324660, 17353931, 25852190, 28205554, 28514442, 29777862 and 4 more]; YWHAH (IntAct/BioGRID) [PMID 11969417, 17979178, 25852190, 26496610, 28514442, 29777862 and 4 more]; YWHAQ (IntAct/BioGRID) [PMID 25852190, 29777862, 31980649, 32707033, 35271311, 36931259]; YWHAZ (IntAct/BioGRID) [PMID 19933840, 20052757, 20936779, 25266655, 25852190, 28205554 and 5 more]; ZNRD2 (BioGRID) [PMID 33961781]; ZRANB1 (BioGRID) [PMID 33853758].
ARAF is in a complex with PIK3R1 (CORUM) [PMID 10967104].